# protein O-linked glycosylation via threonine (GO:0018243)

Organism: Homo sapiens
Source: miEAA, GO Annotations indirect mature

microRNAs (196):
hsa-let-7b-5p, hsa-miR-10a-5p, hsa-miR-1200, hsa-miR-122-5p, hsa-miR-1226-3p, hsa-miR-1237-3p, hsa-miR-124-3p, hsa-miR-1244, hsa-miR-1250-3p, hsa-miR-1256, hsa-miR-126-5p, hsa-miR-1271-3p, hsa-miR-129-5p, hsa-miR-1297, hsa-miR-130a-3p, hsa-miR-130b-3p, hsa-miR-130b-5p, hsa-miR-140-5p, hsa-miR-141-5p, hsa-miR-143-3p, hsa-miR-143-5p, hsa-miR-153-5p, hsa-miR-15a-5p, hsa-miR-15b-5p, hsa-miR-16-5p,
hsa-miR-187-5p, hsa-miR-18b-3p, hsa-miR-1909-5p, hsa-miR-192-3p, hsa-miR-195-5p, hsa-miR-1976, hsa-miR-204-5p, hsa-miR-20b-3p, hsa-miR-211-5p, hsa-miR-2113, hsa-miR-2115-3p, hsa-miR-214-5p, hsa-miR-218-5p, hsa-miR-221-3p, hsa-miR-222-3p, hsa-miR-223-5p, hsa-miR-224-5p, hsa-miR-2682-3p, hsa-miR-26a-5p, hsa-miR-26b-5p, hsa-miR-27b-3p, hsa-miR-301a-3p, hsa-miR-301b-3p, hsa-miR-302a-3p, hsa-miR-302b-3p,
hsa-miR-302c-3p, hsa-miR-302d-3p, hsa-miR-302e, hsa-miR-3074-5p, hsa-miR-30a-5p, hsa-miR-30b-5p, hsa-miR-30c-5p, hsa-miR-30d-5p, hsa-miR-30e-5p, hsa-miR-3135b, hsa-miR-3137, hsa-miR-3145-5p, hsa-miR-3157-3p, hsa-miR-3198, hsa-miR-3200-3p, hsa-miR-323a-3p, hsa-miR-335-5p, hsa-miR-33b-3p, hsa-miR-340-5p, hsa-miR-3611, hsa-miR-3612, hsa-miR-3652, hsa-miR-3659, hsa-miR-365a-3p, hsa-miR-365b-3p,
hsa-miR-3666, hsa-miR-367-5p, hsa-miR-3686, hsa-miR-3714, hsa-miR-372-3p, hsa-miR-373-3p, hsa-miR-378a-5p, hsa-miR-3910, hsa-miR-3922-5p, hsa-miR-3977, hsa-miR-424-5p, hsa-miR-4279, hsa-miR-4282, hsa-miR-4289, hsa-miR-4295, hsa-miR-4309, hsa-miR-432-5p, hsa-miR-4323, hsa-miR-4324, hsa-miR-4325, hsa-miR-4423-5p, hsa-miR-4430, hsa-miR-4438, hsa-miR-4443, hsa-miR-4465,
hsa-miR-4473, hsa-miR-4477b, hsa-miR-4482-3p, hsa-miR-4503, hsa-miR-4534, hsa-miR-454-3p, hsa-miR-4652-3p, hsa-miR-4653-3p, hsa-miR-4704-3p, hsa-miR-4708-5p, hsa-miR-4710, hsa-miR-4722-3p, hsa-miR-4743-3p, hsa-miR-4755-5p, hsa-miR-4770, hsa-miR-485-5p, hsa-miR-496, hsa-miR-497-5p, hsa-miR-5006-3p, hsa-miR-5009-3p, hsa-miR-504-3p, hsa-miR-506-3p, hsa-miR-512-3p, hsa-miR-515-3p, hsa-miR-5186,
hsa-miR-5190, hsa-miR-519a-3p, hsa-miR-519b-3p, hsa-miR-519c-3p, hsa-miR-519e-3p, hsa-miR-520a-3p, hsa-miR-520b-3p, hsa-miR-520c-3p, hsa-miR-520d-3p, hsa-miR-520e-3p, hsa-miR-520f-3p, hsa-miR-526b-5p, hsa-miR-544b, hsa-miR-548c-3p, hsa-miR-548e-5p, hsa-miR-548v, hsa-miR-550a-3-5p, hsa-miR-550a-5p, hsa-miR-5585-3p, hsa-miR-561-3p, hsa-miR-5690, hsa-miR-5692a, hsa-miR-5698, hsa-miR-5699-5p, hsa-miR-577,
hsa-miR-590-3p, hsa-miR-6088, hsa-miR-623, hsa-miR-636, hsa-miR-642a-3p, hsa-miR-642b-3p, hsa-miR-6499-3p, hsa-miR-650, hsa-miR-6501-5p, hsa-miR-6504-3p, hsa-miR-651-3p, hsa-miR-6513-3p, hsa-miR-6514-3p, hsa-miR-6514-5p, hsa-miR-6515-5p, hsa-miR-6727-3p, hsa-miR-6747-3p, hsa-miR-6778-3p, hsa-miR-6781-3p, hsa-miR-6792-5p, hsa-miR-6811-3p, hsa-miR-6812-3p, hsa-miR-6813-3p, hsa-miR-6832-3p, hsa-miR-6838-5p,
hsa-miR-6844, hsa-miR-6847-3p, hsa-miR-6868-3p, hsa-miR-6869-5p, hsa-miR-6884-5p, hsa-miR-7-5p, hsa-miR-7151-3p, hsa-miR-7152-5p, hsa-miR-7159-3p, hsa-miR-744-3p, hsa-miR-759, hsa-miR-7855-5p, hsa-miR-7977, hsa-miR-8082, hsa-miR-8087, hsa-miR-9-5p, hsa-miR-922, hsa-miR-942-5p, hsa-miR-944, hsa-miR-98-5p, hsa-miR-99b-3p
